Gene list: Chorioallantois
Species: Homo sapiens
Database: Enrichr library Jensen TISSUES
Set type: genes or proteins expressed in a tissue or cell type
Resource: http://tissues.jensenlab.org/

Genes (21):
FGF1, HSA-MIR-33A-3P, SERP2, RNH1, TEK, AKT1, FGF13, PLAU, FGF2, COL18A1, HIF1A, ANGPT2, ANGPT1, PTK2, KDR, PTGER3, THBS1, PRKD2, ANG, MAPK3, VEGFC
